Organism: Mus musculus
Source: DoRothEA
Confidence scale: A (highest, curated) to E (lowest, predicted from motifs or co-expression)

Confidence A, negative mode of regulation (2):
Gfer, Cyp19a1

Confidence A, positive mode of regulation (36):
- Insr (insulin receptor)
- Ptgs2 (prostaglandin-endoperoxide synthase 2)
- Prl (prolactin)
- Il12b (interleukin 12b)
- Il6 (interleukin 6)
- Abcb1b (ATP-binding cassette, sub-family B member 1B)
- Slc19a1 (solute carrier family 19 (folate transporter), member 1)
- Furin (furin, paired basic amino acid cleaving enzyme)
- Il3 (interleukin 3)
- Cdkn1a (cyclin dependent kinase inhibitor 1A)
- Tnfaip6 (tumor necrosis factor alpha induced protein 6)
- Alb (albumin)
- Il24 (interleukin 24)
- Fos (Fos proto-oncogene, AP-1 transcription factor subunit)
- Tnf (tumor necrosis factor)
- Il1b (interleukin 1 beta)
- Top1 (topoisomerase (DNA) I)
- Slc10a1 (solute carrier family 10 (sodium/bile acid cotransporter family), member 1)
- Abcb1a (ATP-binding cassette, sub-family B member 1A)
- Csrp1 (cysteine and glycine-rich protein 1)
- Csf3r (colony stimulating factor 3 receptor)
- Fasl (Fas ligand)
- Igf2 (insulin-like growth factor 2)
- Star (steroidogenic acute regulatory protein)
- Sftpd (surfactant associated protein D)
- Asns (asparagine synthetase)
- Hp (haptoglobin)
- F8 (coagulation factor VIII)
- Adm (adrenomedullin)
- Il5 (interleukin 5)
- Il10 (interleukin 10)
- Il4 (interleukin 4)
- Xbp1 (X-box binding protein 1)
- Gadd45g (growth arrest and DNA-damage-inducible 45 gamma)
- Bcl2l1 (BCL2-like 1)
- Crp (C-reactive protein, pentraxin-related)

Transcription factor: Cebpb (CCAAT/enhancer binding protein beta)
